periapical granuloma
Homo sapiens, Harmonizome dataset DISEASES Text-mining Gene-Disease Association Evidence Scores

Set type: disease
Association: gene-disease associations from automated text-mining of biomedical literature
Measurement: association by text-mining

Genes (24):
ARPP21, IL17F, TNFSF11, MMP8, MMP13, TNFRSF11B, CDH5, CCL11, IL1A, KRT14, IL4, DLL1, C3, LOX, CD69, ACTB, PGF, ACTG1, CP, HP, TLR2, IL1B, HPR, MMP1
